phosphatidylinositol trisphosphate phosphatase activity (GO:0034594)
Homo sapiens, miEAA, GO Annotations indirect mature

microRNAs (1):
- hsa-miR-26b-5p
